# ZSCAN20 (zinc finger and SCAN domain containing 20)

Organism: Homo sapiens
Source: ChEA3 tissue library, ovary
Content: genes co-expressed with the factor in samples of this tissue

Co-expressed genes (300):
GABRA6, PNRC2P1, SLC39A12, ST3GAL3, OR4N1P, SLAMF9, XKR3, ZAR1L, DRC4, AC108059.4, RP11-419M24.1, RNF212B, CBX5P1, CD8B2, OR2V1, RP5-849H19.2, SFR1P1, SLC19A4P, RP11-417N10.5, EBAG9P1, RP11-158D2.1, OR4A11P, UBE2L4, TSSK5P, RPS7P12,
RP11-679I18.4, AC007064.22, CICP2, RALGPS2, RP1-308E4.1, RP11-397J20.1, CTA-326K9.1, SETP7, CDCA4P1, RP11-87O11.1, FDPSP4, RP11-646E18.3, RP11-262M14.2, AC002075.4, MIX23P5, AC002310.10, TAF9BP2, RPS27P29, VN2R3P, TRBV5-6, RPLP2P1, RP11-30L15.4, RP11-341D18.5, SERPINB13, MGAT4EP,
RP11-252I14.1, RPL23AP80, RP11-609L23.2, YPEL2, RP11-393I2.2, RP11-336N8.2, RPL12P21, HSPE1P27, DNAJC19P8, RP11-255B23.1, SAP18P2, AC005086.2, FRA10AC1, SUPT3H, AP004290.1, MORN4, RP13-177J6.4, KRT8P3, RPL29P12, HNRNPA3P1, ARHGEF19, RP11-543B16.2, AC093106.6, RAD1P1, RP11-179A10.2,
KLHDC1, OGFOD1P1, RP4-614C10.1, RP11-123N4.4, DEFB132, HNRNPDLP2, RP13-512J5.1, RP11-24M17.5, PMS2P5, RP11-534L20.4, GSTT4, OFD1P17, SETP1, KRTAP5-4, JRKL, DRC7, GOLGA2P9, CYP4F30P, RP11-69H7.4, CNGA2, RP11-326L9.2, FUNDC2P4, AC006499.1, AC004062.2, CTD-2562G15.2,
UBL5P4, NRBF2P3, PGAM1P13, FRG2DP, RP11-433C9.3, GOLGA2P4, CTC-320C6.1, CTD-2535P7.1, FRG2MP, ACRBP, WASF1P1, L1TD1, ARL5AP4, ANKRD26P2, AP000563.2, RPL32P34, RP11-460B17.1, CTRL, RP11-34P13.16, DNM1P51, IGHV3OR16-10, ENO4, TUBBP9, AHI1, SMPD4P1,
TBX5, RP11-430C1.2, BMAL1, OR5P4P, RP11-12A20.4, AC092570.3, RGS6, CCT4P2, VDAC1P3, RP4-566D2.1, SLC4A9, RPS27P23, KNOP1P2, XX-FW81066F1.2, RP11-692M12.5, RBMXP4, RPL32P9, COLEC10, GPR141, AC016734.2, SIRPAP1, RP5-937E21.8, RP11-507M3.1, ATOH7, DIAPH2,
RAB6C, C1orf74, RP11-6B6.3, IGHV3-60, UCN2, RP11-247I13.3, CTD-2535L24.2, PPP1R11P1, NUTM2B, RP11-173G21.1, ANKRD36P1, RPL31P2, RP11-121C6.4, HMGB3P9, AC011290.5, ACTL7B, ZRSR2, BTBD6P1, TPM3P7, HNRNPA1P29, TUBA3C, SC22CB-1E7.1, DCDC2C, RP11-365F18.3, SLAMF6,
YPEL5P1, ZSCAN16, METTL25, RP11-20I20.1, TIFA, RP11-313I2.5, RP5-994D16.11, OR4A42P, NXF3, RP4-777O23.3, AL513122.1, CCNB2P1, RP11-403E24.1, SLAMF7, RP5-961K14.2, VSIG8, ST8SIA5, LETM1P2, ZNF436, RP11-447L10.1, NOP56P3, SMN2, PDE8A, TSHZ3, RP11-473O4.1,
UNC93B6, AC000095.9, FGF20, RP11-491H9.3, LILRA1, RP11-437B10.1, FOXP3, KRT17P3, LL22NC03-24A12.9, LRCH1, SDAD1P1, CTD-2049O17.1, CLNS1AP1, KIF5A, AC087163.2, ZSCAN5DP, KPNA7, RPEP4, GLULP6, PDCL3P5, AC004453.8, CTD-2090I13.3, AC145212.2, HSFY2, RP11-15E1.4,
THAP9, RP11-9L18.2, PRSS48, CTD-2318O12.1, PRICKLE2, ANKRD36B, MTND4P4, CTD-2122P11.1, CRYBA1, SLC4A1APP1, SNTG2, C1orf216, LMX1A, IGKV3-7, RP1-140K8.2, IGLV1-36, MYOCD, RPS4XP16, HTR3B, CTD-3138B18.4, DCAF13P1, RP11-23E10.4, PLCL1, EFCC1, PHF5AP1,
NMD3P2, LOC100421166, RPL6P27, RP11-65J3.6, RP11-813B8.1, RIN1, FRS2, RP11-720N19.1, N4BP2L2, RP11-161H23.10, TATDN2P1, TREX2, TRMO, RPL7P10, RPL14P3, ZNF215, EXD1, RP11-193H5.8, AGAP7P, SHISA6, KCTD10P1, MTIF2, RP11-154D3.1, RCN1P1, CARD6,
INPP5B, TAS2R20, RP11-516A11.1, TRIOBP, ZNF239, KCNV1, VPS8, RPS9P1, KRTDAP, LANCL2, COL25A1, PRR16, CRIPTO, RP11-78H18.2, RP11-426L16.10, BTF3P11, CH17-128G5.1, SLC10A7, HNRNPA1P70, C11orf65, SPATA31H1, RNASEH2A, GDF6, AMPD1, MYLK2
